Disease: familial temporal lobe epilepsy 1
Species: Xenopus tropicalis
Database: Alliance of Genome Resources disease annotations
Description: A temporal lobe epilepsy characterized by autosomal dominant inheritance of partial seizures originating from the temporal lobe that are often accompanied by auditory symptoms and that has material basis in heterozygous mutation in the LGI1 gene on chromosome 10q24.
Identifier: DOID:0060748
Synonyms: ADLTE; ADPEAF; AUTOSOMAL DOMINANT EPILEPSY WITH AUDITORY FEATURES; Autosomal Dominant Lateral Temporal Lobe Epilepsy; Autosomal dominant partial epilepsy with auditory features; ETL1
Parent terms: is a autosomal dominant disease; is a temporal lobe epilepsy; is a sleep disorder
Evidence codes: IEA electronic annotation

Associated genes (1):
- lgi1 (leucine-rich, glioma inactivated 1): implicated via orthology, IEA based on LGI1 (Hsa), Lgi1 (Mmu)
